microRNA set: sterol O-acyltransferase activity (GO:0004772)
Species: Homo sapiens
Database: miEAA, GO Annotations indirect mature

microRNAs (58):
hsa-miR-4433a-3p, hsa-miR-3664-3p, hsa-miR-3675-3p, hsa-miR-548z, hsa-miR-4478, hsa-miR-548ae-3p, hsa-miR-548d-3p, hsa-miR-335-5p, hsa-miR-548bb-3p, hsa-miR-4684-5p, hsa-miR-548x-3p, hsa-miR-548am-3p, hsa-miR-6771-3p, hsa-miR-548aq-3p, hsa-miR-4695-5p, hsa-miR-377-5p, hsa-miR-1303, hsa-miR-1321, hsa-miR-4739, hsa-miR-485-5p, hsa-miR-6893-5p, hsa-miR-4270, hsa-miR-4649-3p, hsa-miR-3929, hsa-miR-122-3p,
hsa-miR-4453, hsa-miR-193b-3p, hsa-miR-4756-5p, hsa-miR-4538, hsa-miR-186-5p, hsa-miR-6754-5p, hsa-miR-512-5p, hsa-miR-7160-5p, hsa-miR-6808-5p, hsa-miR-2681-3p, hsa-miR-6086, hsa-miR-548ah-3p, hsa-miR-940, hsa-miR-548aj-3p, hsa-miR-4768-3p, hsa-miR-548h-3p, hsa-miR-6884-5p, hsa-miR-548ac, hsa-miR-7113-5p, hsa-miR-1827, hsa-miR-665, hsa-miR-8077, hsa-miR-548j-3p, hsa-miR-192-5p, hsa-miR-5690,
hsa-miR-4722-5p, hsa-miR-6753-5p, hsa-miR-510-5p, hsa-miR-215-5p, hsa-miR-98-5p, hsa-miR-4441, hsa-miR-500a-3p, hsa-miR-4682
